GO term: protein phosphatase activator activity
Species: Candida parapsilosis CDC317
Database: Gene Ontology annotations
Description: Binds to and increases the activity of a protein phosphatase.
Identifier: GO:0072542
Parent terms: is a phosphatase activator activity; is a protein phosphatase regulator activity
Aspect: molecular function
Evidence codes: IEA electronic annotation

Genes annotated directly (1):
- CPAR2_704240 (uncharacterized protein): enables, IEA
